# Human foamy virus gag

Organism: Homo sapiens
Source: Enrichr library Virus-Host PPI P-HIPSTer 2020
Set type: human proteins that interact, or are predicted to interact, with a virus or viral protein
Resource: http://phipster.org/

Genes (21):
- STAT1 (signal transducer and activator of transcription 1)
- TERF1 (telomeric repeat binding factor 1)
- BRCA1 (BRCA1 DNA repair associated)
- YWHAB (tyrosine 3-monooxygenase/tryptophan 5-monooxygenase activation protein beta)
- VARS1 (valyl-tRNA synthetase 1)
- CDK2 (cyclin dependent kinase 2)
- GSK3B (glycogen synthase kinase 3 beta)
- TERF2 (telomeric repeat binding factor 2)
- BAG3 (BAG cochaperone 3)
- SFN (stratifin)
- YWHAG (tyrosine 3-monooxygenase/tryptophan 5-monooxygenase activation protein gamma)
- ARHGEF4 (Rho guanine nucleotide exchange factor 4)
- CSNK2A1 (casein kinase 2 alpha 1)
- ATM (ATM serine/threonine kinase)
- YWHAH (tyrosine 3-monooxygenase/tryptophan 5-monooxygenase activation protein eta)
- STAT3 (signal transducer and activator of transcription 3)
- YWHAZ (tyrosine 3-monooxygenase/tryptophan 5-monooxygenase activation protein zeta)
- YWHAE (tyrosine 3-monooxygenase/tryptophan 5-monooxygenase activation protein epsilon)
- GRB2 (growth factor receptor bound protein 2)
- SRC (SRC proto-oncogene, non-receptor tyrosine kinase)
- YWHAQ (tyrosine 3-monooxygenase/tryptophan 5-monooxygenase activation protein theta)
